# ZNF711 (ZFX family zinc finger ZNF711)

Organism: Homo sapiens
Source: ChEA3 tissue library, circulatory
Content: genes co-expressed with the factor in samples of this tissue

Co-expressed genes (300):
CALCRL, CYYR1, EMCN, MYRIP, ELK3, CEP68, KLHL13, WWTR1, SHE, ALDH1A2, TMCC3, PIK3C2B, NHSL2, FAM78A, PRICKLE1, JCAD, MTUS1, RALGAPA2, YTHDC2, NXN, PURG, ZNF521, TSPAN18, HIP1, HOXA10,
ADAMTS18, ADGRG6, HOXA9, KLHL4, CAVIN2, CCNJ, FLI1, NPR1, RUNX1T1, PRCP, AR, USP48, KCTD12, HOXA11, GDF3, GATA3, LDB2, RFK, CCDC121, USP51, TPD52, FOXO1, CPNE5, NR2F2, ZNF608,
KLHL23, GPR146, ERG, LPCAT2, LIMS1, EXOC6, MANSC1, CTBP2, NREP, F11R, TIA1, ZNF664, MEX3A, FRMD4B, ZBED3, TRIM24, PROCR, SOX4, ACKR3, FXYD6, PDE9A, PPM1D, PIK3R3, SKAP2, TGM2,
WWC3, DLL1, C17orf58, VGLL4, ADCY4, STOM, RGS5, WDR45BP1, EFNB2, SLCO2A1, TIE1, CLEC14A, ADAMTS7P1, TRIM5, WSCD1, MDK, NRG1, ELMO1, SERPINH1P1, CTTNBP2NL, HAPLN3, CGNL1, GTF2I, NYNRIN, GASK1B,
LRRC4, EPAS1, EBF4, ARPP19, FNBP1L, VWFP1, BEND7, CCDC88C, RNASE1, BMP6, RGS12, MDFI, TMEM123, AQP5, ZNF496, BRD3, SPTLC2, RP11-144C15.2, LDLRAD3, RP11-183G22.1, EIF4BP7, ZNF467, LYPD6, CTCF, ACKR4,
GDPD5, ANP32A, RAMP2, HHEX, VEZF1, GRIK5, ZSCAN16, SNCA, BCAM, THSD1, TBX1, BMPR2, JPH3, HOXA5, PECAM1, ENTPD1, SOX13, C1orf226, EPB41L4A, UBE2R2, PBX2, ART4, RPS15AP5, TNFSF10, PRDM11,
LEPR, HOXD4, NOS3, ST8SIA6, KIF26A, DEGS2, RPL13P12, TFPI, SEMA6C, FGD5, PLVAP, ZNF423, ST6GALNAC3, ARHGAP28, SLC30A3, CD93, MAPRE2, ZCCHC3, GIPC2, MIMS3P, ABLIM1, SHROOM2, MMRN2, CADM4, TRAF7,
EPHB4, COL23A1, TLE2, PALMD, EEF1A1P22, TAL1, USP44, MECOM, PRXL2A, EEF1A1P24, PHC1, AIF1L, GJA4, TLE3, ST13, MMP15, PRKCH, MYEF2, RP11-475C16.1, HOXD8, RPSAP45, PHF6, RAB3C, GS1-184P14.2, JAG2,
ST6GAL1, HOXA2, HOXA10-HOXA9, HOXA7, TP53INP1, MTMR12, RAPGEF5, RP11-553P9.1, MYO5C, CD109, VWF, LCORL, BFSP1, STARD8, RNF38, CRTAC1, YPEL1, SHROOM4, AC016894.1, CDC42BPA, TMC7, BLMH, EEF1A1P29, SLC40A1, GOLGA7B,
RPL36A-HNRNPH2, LATS2, RP11-159H3.1, MMRN1, RP11-680G24.4, MARCKSL1, TAMALIN, RP4-595K12.1, CNN2P4, CAND2, SNX19P3, RPL29P12, RBMX, NRP2, ASS1P11, BTBD7, RPL29P3, DENND5B, RPS4XP22, MAST4, RPL7P26, EEF1A1P33, AQP1, APLNR, RP11-439L8.2,
RPL9P7, SOX18, ANGPTL5, SPNS2, ARRB1, RP11-745A24.2, EIF3E, CPLX1, EFCC1, RPL5P18, MAML3, BMX, TSHZ1, HNRNPA1P12, RPL5P30, RPL7P11, SNX19P2, CHD4, NKAIN2, RBBP4, INPP5D, LRIG3, LINGO1, POTEF, MTMR10,
RPL5P9, PHF14, EIF3CL, AC011043.1, IGF2BP1, MKNK2, CEP126, THSD7A, RPS3AP43, ASRGL1, GALNT1, PPP1R3B, EEF1A1P12, MID2, BTF3P12, PLD1, CMIP, DACH1, ACE, RP11-219G10.1, ZNF853, FXR1, MMP28, EEF1A1P13, DAB2IP
